Organism: Caenorhabditis elegans
Source: WormEnrichr library GO Biological Process GeneRIF Predicted zscore
Set type: genes predicted for the term from their co-expression with genes already linked to it

Genes (200):
tag-180, set-30, C35E7.4, rhgf-1, cest-19, madd-4, M117.1, lad-2, inx-1, nlg-1, bug-1, gid-2, sad-1, Y47A7.2, ptb-1, gsa-1, W05F2.4, nep-11, clip-1, hlb-1, jnk-1, dgk-1, unc-79, dep-1, saeg-1,
unc-17, mfsd-6, tmem-24, apl-1, plc-1, qui-1, pat-12, cfi-1, ctbp-1, dyn-1, B0198.3, fmil-1, egl-19, nep-21, unc-41, F28E10.1, pitp-1, bcl-11, svh-5, soc-2, mig-39, dlk-1, unc-96, C06E7.2, syg-2,
W03G11.4, ZK265.7, bam-2, C26D10.6, mig-6, sipa-1, abts-3, syg-1, snt-1, spv-1, unc-43, unc-9, C29H12.6, H10E21.5, ptr-5, unc-53, frm-3, tax-6, eps-8, ldb-1, unc-70, egl-15, nhr-3, rig-3, cmk-1,
unc-73, kin-2, W05H12.1, cpna-5, Y73F8A.5, jph-1, asd-2, rfip-1, plx-2, ptp-1, kin-36, T14B1.1, cdh-9, K09F5.6, F43B10.1, lec-3, egl-8, sol-1, unc-44, slo-1, cdka-1, lgc-39, mec-2, sorb-1, tag-343,
jip-1, unc-10, rrc-1, F14B8.5, unc-2, tpa-1, Y97E10AR.1, ZC581.9, kin-1, unc-7, zfh-2, unc-103, aex-3, dyc-1, rga-5, hum-4, H11E01.3, unc-82, tbc-16, F42C5.9, tom-1, Y54G2A.26, pqn-18, atgp-1, nhr-1,
F53A10.2, rpy-1, nrx-1, shn-1, gbb-1, mca-2, gar-2, hlh-30, tmc-2, lev-10, zag-1, acy-1, ric-3, unc-83, fln-2, snf-11, mapk-15, rgs-6, C02B10.3, unc-80, sem-4, egl-30, unc-18, unc-13, nssp-60,
F10E7.9, cutl-26, T13H5.1, lim-9, Y97E10C.1, F54E4.3, ptp-3, egl-2, syd-1, ptl-1, feh-1, unc-47, F32B5.7, W06H8.6, T23F2.2, C35E7.2, tag-278, sng-1, hif-1, cah-6, ZK287.1, wdr-62, che-3, K05F1.6, Y67D8C.9,
DH11.5, fhod-1, lron-3, F11D5.1, uig-1, ccb-1, Y64G10A.7, kin-29, W06F12.2, unc-1, klu-1, rsbp-1, acy-3, avr-14, unc-36, exc-7, T28D6.4, mpz-1, unc-14, gar-3, deb-1, lin-14, pat-2, C11E4.6, F10G8.8

Gene list: basement membrane organization (GO:0071711)
